# Recycling of bile acids and salts

Organism: Homo sapiens
Source: Harmonizome dataset Reactome Pathways 2024
Set type: pathway
Association: protein-pathway associations from curated pathways
Measurement: association by literature curation

Genes (18):
NCOA1, ABCC3, SLC10A1, SLCO1B3, ABCB11, RXRA, FABP6, NCOA2, SLCO1B1, SLC10A2, SLC27A5, STARD5, NR1H4, SLCO1A2, ALB, BAAT, SLC51A, SLC51B

Link: https://reactome.org/PathwayBrowser/#/R-HSA-159418
